Organism: Homo sapiens
Source: Enrichr library lncHUB lncRNA Co-Expression
Set type: genes whose expression correlates most with the named gene across public RNA-seq samples
Resource: https://amp.pharm.mssm.edu/lnchub/

Genes (100):
- ABCC4 (ATP binding cassette subfamily C member 4 (PEL blood group))
- ACP3 (acid phosphatase 3)
- ADI1 (acireductone dioxygenase 1)
- ADPRM (ADP-ribose/CDP-alcohol diphosphatase, manganese dependent)
- ADRB1 (adrenoceptor beta 1)
- ANO7 (anoctamin 7)
- ARFIP2 (ARF interacting protein 2)
- ARHGAP6 (Rho GTPase activating protein 6)
- C19orf48P (chromosome 19 open reading frame 48, pseudogene)
- C1QTNF9B (C1q and TNF related 9B)
- CAMK1 (calcium/calmodulin dependent protein kinase I)
- CAMKK2 (calcium/calmodulin dependent protein kinase kinase 2)
- CHRM1 (cholinergic receptor muscarinic 1)
- CHRNA2 (cholinergic receptor nicotinic alpha 2 subunit)
- COQ6 (coenzyme Q6, monooxygenase)
- CPNE4 (copine 4)
- CREB3L4 (cAMP responsive element binding protein 3 like 4)
- CUX2 (cut like homeobox 2)
- CYP39A1 (cytochrome P450 family 39 subfamily A member 1)
- DCXR (dicarbonyl and L-xylulose reductase)
- DDT (D-dopachrome tautomerase)
- DDTL (D-dopachrome tautomerase like)
- DHRS7 (dehydrogenase/reductase 7)
- ENTPD5 (ectonucleoside triphosphate diphosphohydrolase 5)
- ERGIC1 (endoplasmic reticulum-golgi intermediate compartment 1)
- FAAH (fatty acid amide hydrolase)
- FBXO25 (F-box protein 25)
- FMC1 (formation of mitochondrial complex V assembly factor 1)
- FOLH1 (folate hydrolase 1)
- GCAT (glycine C-acetyltransferase)
- GCK (glucokinase)
- GLB1L2 (galactosidase beta 1 like 2)
- GSTZ1 (glutathione S-transferase zeta 1)
- H2AJ (H2A.J histone)
- HOXB13 (homeobox B13)
- HPN (hepsin)
- IL13 (interleukin 13)
- IL17RC (interleukin 17 receptor C)
- KLK3 (kallikrein related peptidase 3)
- KLK4 (kallikrein related peptidase 4)
- LRRC26 (leucine rich repeat containing 26)
- MAMDC4 (MAM domain containing 4)
- MESP1 (mesoderm posterior bHLH transcription factor 1)
- MPC2 (mitochondrial pyruvate carrier 2)
- MTARC1 (mitochondrial amidoxime reducing component 1)
- MTHFS (methenyltetrahydrofolate synthetase)
- MTREX (Mtr4 exosome RNA helicase)
- NAAA (N-acylethanolamine acid amidase)
- NANS (N-acetylneuraminate synthase)
- NECAB3 (N-terminal EF-hand calcium binding protein 3)
- NKX3-1 (NK3 homeobox 1)
- NUDT8 (nudix hydrolase 8)
- NWD1 (NACHT and WD repeat domain containing 1)
- OAZ3 (ornithine decarboxylase antizyme 3)
- OR51E2 (olfactory receptor family 51 subfamily E member 2)
- PABPC1L2A (poly(A) binding protein cytoplasmic 1 like 2A)
- PABPC1L2B (poly(A) binding protein cytoplasmic 1 like 2B)
- PAOX (polyamine oxidase)
- PDE9A (phosphodiesterase 9A)
- PDLIM5 (PDZ and LIM domain 5)
- PIGH (phosphatidylinositol glycan anchor biosynthesis class H)
- PLPP1 (phospholipid phosphatase 1)
- PLPP6 (phospholipid phosphatase 6)
- PNPLA7 (patatin like domain 7, lysophospholipase)
- PPP3CA (protein phosphatase 3 catalytic subunit alpha)
- PRAC1 (PRAC1 small nuclear protein)
- PRAC2 (PRAC2 small nuclear protein)
- RAB3B (RAB3B, member RAS oncogene family)
- RABEP2 (rabaptin, RAB GTPase binding effector protein 2)
- RDH11 (retinol dehydrogenase 11)
- RWDD2A (RWD domain containing 2A)
- SEC11C (SEC11 homolog C, signal peptidase complex subunit)
- SLC30A4 (solute carrier family 30 member 4)
- SLC45A3 (solute carrier family 45 member 3)
- SMCO4 (single-pass membrane protein with coiled-coil domains 4)
- SMS (spermine synthase)
- SORD (sorbitol dehydrogenase)
- SPDEF (SAM pointed domain containing ETS transcription factor)
- ST20-MTHFS (ST20-MTHFS readthrough)
- STEAP1 (STEAP family member 1)
- STEAP2 (STEAP2 metalloreductase)
- SYT7 (synaptotagmin 7)
- TBL1Y (transducin beta like 1 Y-linked)
- TBPL1 (TATA-box binding protein like 1)
- TIGD6 (tigger transposable element derived 6)
- TKFC (triokinase and FMN cyclase)
- TMEFF2 (transmembrane protein with EGF like and two follistatin like domains 2)
- TMEM220 (transmembrane protein 220)
- TMPRSS2 (transmembrane serine protease 2)
- TMSB15A (thymosin beta 15A)
- TRIM36 (tripartite motif containing 36)
- TRIM68 (tripartite motif containing 68)
- TRPM4 (transient receptor potential cation channel subfamily M member 4)
- TRPM8 (transient receptor potential cation channel subfamily M member 8)
- TRPV6 (transient receptor potential cation channel subfamily V member 6)
- TSPAN1 (tetraspanin 1)
- TXNRD2 (thioredoxin reductase 2)
- YIPF1 (Yip1 domain family member 1)
- ZNF350 (zinc finger protein 350)
- ZNF613 (zinc finger protein 613)

Gene list: LINC02749
